# Fluid shear stress and atherosclerosis

Organism: Homo sapiens
Source: miEAA, KEGG mature

microRNAs (1624):
hsa-let-7a-2-3p, hsa-let-7a-3p, hsa-let-7a-5p, hsa-let-7b-3p, hsa-let-7b-5p, hsa-let-7c-3p, hsa-let-7c-5p, hsa-let-7d-5p, hsa-let-7e-3p, hsa-let-7e-5p, hsa-let-7f-1-3p, hsa-let-7f-2-3p, hsa-let-7f-5p, hsa-let-7g-3p, hsa-let-7g-5p, hsa-let-7i-3p, hsa-let-7i-5p, hsa-miR-1-3p, hsa-miR-1-5p, hsa-miR-100-3p, hsa-miR-100-5p, hsa-miR-101-3p, hsa-miR-101-5p, hsa-miR-103a-2-5p, hsa-miR-103a-3p,
hsa-miR-105-5p, hsa-miR-106a-3p, hsa-miR-106a-5p, hsa-miR-106b-3p, hsa-miR-106b-5p, hsa-miR-107, hsa-miR-10a-3p, hsa-miR-10a-5p, hsa-miR-10b-5p, hsa-miR-1178-3p, hsa-miR-1178-5p, hsa-miR-1180-3p, hsa-miR-1182, hsa-miR-1183, hsa-miR-1184, hsa-miR-1185-1-3p, hsa-miR-1185-2-3p, hsa-miR-1193, hsa-miR-1197, hsa-miR-1200, hsa-miR-1202, hsa-miR-1203, hsa-miR-1205, hsa-miR-1206, hsa-miR-1207-3p,
hsa-miR-1207-5p, hsa-miR-1208, hsa-miR-122-5p, hsa-miR-1224-3p, hsa-miR-1225-3p, hsa-miR-1226-3p, hsa-miR-1226-5p, hsa-miR-1227-3p, hsa-miR-1227-5p, hsa-miR-1228-3p, hsa-miR-122b-3p, hsa-miR-122b-5p, hsa-miR-1233-5p, hsa-miR-1234-3p, hsa-miR-1236-3p, hsa-miR-1237-3p, hsa-miR-1237-5p, hsa-miR-1238-3p, hsa-miR-1238-5p, hsa-miR-124-3p, hsa-miR-1244, hsa-miR-1245a, hsa-miR-1245b-5p, hsa-miR-1246, hsa-miR-1247-3p,
hsa-miR-1249-5p, hsa-miR-1250-3p, hsa-miR-1252-3p, hsa-miR-1253, hsa-miR-1255a, hsa-miR-1255b-5p, hsa-miR-1256, hsa-miR-125a-3p, hsa-miR-125a-5p, hsa-miR-125b-1-3p, hsa-miR-125b-5p, hsa-miR-126-3p, hsa-miR-126-5p, hsa-miR-1260a, hsa-miR-1260b, hsa-miR-1261, hsa-miR-1264, hsa-miR-1265, hsa-miR-1266-5p, hsa-miR-1267, hsa-miR-127-5p, hsa-miR-1273h-3p, hsa-miR-1273h-5p, hsa-miR-1275, hsa-miR-1276,
hsa-miR-1277-5p, hsa-miR-1278, hsa-miR-1279, hsa-miR-128-1-5p, hsa-miR-128-2-5p, hsa-miR-128-3p, hsa-miR-1281, hsa-miR-1284, hsa-miR-1285-3p, hsa-miR-1285-5p, hsa-miR-129-5p, hsa-miR-1290, hsa-miR-1291, hsa-miR-1292-3p, hsa-miR-1293, hsa-miR-1294, hsa-miR-1295a, hsa-miR-1295b-3p, hsa-miR-1295b-5p, hsa-miR-1296-3p, hsa-miR-1296-5p, hsa-miR-1297, hsa-miR-1298-5p, hsa-miR-1301-3p, hsa-miR-1302,
hsa-miR-1303, hsa-miR-1304-3p, hsa-miR-1304-5p, hsa-miR-1305, hsa-miR-1307-3p, hsa-miR-130a-3p, hsa-miR-130a-5p, hsa-miR-130b-3p, hsa-miR-130b-5p, hsa-miR-132-3p, hsa-miR-132-5p, hsa-miR-1321, hsa-miR-1323, hsa-miR-1324, hsa-miR-133a-3p, hsa-miR-133a-5p, hsa-miR-133b, hsa-miR-134-3p, hsa-miR-134-5p, hsa-miR-1343-3p, hsa-miR-1343-5p, hsa-miR-135a-5p, hsa-miR-135b-5p, hsa-miR-136-5p, hsa-miR-137-3p,
hsa-miR-138-5p, hsa-miR-139-3p, hsa-miR-139-5p, hsa-miR-140-3p, hsa-miR-140-5p, hsa-miR-141-3p, hsa-miR-141-5p, hsa-miR-142-3p, hsa-miR-142-5p, hsa-miR-143-3p, hsa-miR-143-5p, hsa-miR-144-3p, hsa-miR-145-5p, hsa-miR-1468-3p, hsa-miR-146a-5p, hsa-miR-146b-3p, hsa-miR-146b-5p, hsa-miR-1470, hsa-miR-147a, hsa-miR-148a-3p, hsa-miR-148a-5p, hsa-miR-148b-3p, hsa-miR-149-3p, hsa-miR-149-5p, hsa-miR-150-3p,
hsa-miR-150-5p, hsa-miR-151a-3p, hsa-miR-151a-5p, hsa-miR-151b, hsa-miR-152-3p, hsa-miR-152-5p, hsa-miR-153-3p, hsa-miR-153-5p, hsa-miR-154-3p, hsa-miR-155-3p, hsa-miR-155-5p, hsa-miR-15a-3p, hsa-miR-15a-5p, hsa-miR-15b-5p, hsa-miR-16-1-3p, hsa-miR-16-2-3p, hsa-miR-16-5p, hsa-miR-17-3p, hsa-miR-17-5p, hsa-miR-181a-2-3p, hsa-miR-181a-5p, hsa-miR-181b-5p, hsa-miR-181c-5p, hsa-miR-181d-3p, hsa-miR-181d-5p,
hsa-miR-182-3p, hsa-miR-182-5p, hsa-miR-1827, hsa-miR-183-3p, hsa-miR-183-5p, hsa-miR-184, hsa-miR-185-3p, hsa-miR-185-5p, hsa-miR-186-3p, hsa-miR-186-5p, hsa-miR-187-3p, hsa-miR-187-5p, hsa-miR-188-5p, hsa-miR-18a-3p, hsa-miR-18a-5p, hsa-miR-18b-5p, hsa-miR-1908-3p, hsa-miR-1908-5p, hsa-miR-1909-3p, hsa-miR-190a-3p, hsa-miR-190a-5p, hsa-miR-190b-5p, hsa-miR-191-3p, hsa-miR-191-5p, hsa-miR-1910-3p,
hsa-miR-1911-3p, hsa-miR-1911-5p, hsa-miR-1912-3p, hsa-miR-1914-3p, hsa-miR-1915-3p, hsa-miR-1915-5p, hsa-miR-192-3p, hsa-miR-192-5p, hsa-miR-193a-3p, hsa-miR-193a-5p, hsa-miR-193b-3p, hsa-miR-193b-5p, hsa-miR-194-3p, hsa-miR-194-5p, hsa-miR-195-3p, hsa-miR-195-5p, hsa-miR-196a-5p, hsa-miR-196b-5p, hsa-miR-197-3p, hsa-miR-1972, hsa-miR-1976, hsa-miR-198, hsa-miR-199a-3p, hsa-miR-199a-5p, hsa-miR-19a-3p,
hsa-miR-19a-5p, hsa-miR-19b-1-5p, hsa-miR-19b-2-5p, hsa-miR-19b-3p, hsa-miR-200a-3p, hsa-miR-200a-5p, hsa-miR-200b-3p, hsa-miR-200b-5p, hsa-miR-200c-3p, hsa-miR-200c-5p, hsa-miR-202-3p, hsa-miR-203a-3p, hsa-miR-203a-5p, hsa-miR-204-5p, hsa-miR-205-3p, hsa-miR-205-5p, hsa-miR-2054, hsa-miR-206, hsa-miR-208a-3p, hsa-miR-208a-5p, hsa-miR-208b-3p, hsa-miR-208b-5p, hsa-miR-20a-5p, hsa-miR-20b-3p, hsa-miR-20b-5p,
hsa-miR-21-3p, hsa-miR-21-5p, hsa-miR-211-3p, hsa-miR-211-5p, hsa-miR-2110, hsa-miR-2113, hsa-miR-2115-3p, hsa-miR-2115-5p, hsa-miR-2116-5p, hsa-miR-2117, hsa-miR-214-3p, hsa-miR-214-5p, hsa-miR-215-3p, hsa-miR-215-5p, hsa-miR-216a-3p, hsa-miR-216a-5p, hsa-miR-216b-5p, hsa-miR-218-1-3p, hsa-miR-218-2-3p, hsa-miR-218-5p, hsa-miR-219a-2-3p, hsa-miR-219b-3p, hsa-miR-22-3p, hsa-miR-22-5p, hsa-miR-221-3p,
hsa-miR-221-5p, hsa-miR-222-3p, hsa-miR-223-3p, hsa-miR-223-5p, hsa-miR-224-5p, hsa-miR-2276-3p, hsa-miR-2276-5p, hsa-miR-2278, hsa-miR-2355-5p, hsa-miR-23a-3p, hsa-miR-23a-5p, hsa-miR-23b-3p, hsa-miR-23b-5p, hsa-miR-23c, hsa-miR-24-2-5p, hsa-miR-24-3p, hsa-miR-2467-3p, hsa-miR-2467-5p, hsa-miR-25-3p, hsa-miR-25-5p, hsa-miR-2681-5p, hsa-miR-2682-3p, hsa-miR-2682-5p, hsa-miR-26a-1-3p, hsa-miR-26a-5p,
hsa-miR-26b-3p, hsa-miR-26b-5p, hsa-miR-27a-3p, hsa-miR-27a-5p, hsa-miR-27b-3p, hsa-miR-28-3p, hsa-miR-28-5p, hsa-miR-2861, hsa-miR-296-3p, hsa-miR-296-5p, hsa-miR-297, hsa-miR-298, hsa-miR-299-3p, hsa-miR-29a-3p, hsa-miR-29a-5p, hsa-miR-29b-1-5p, hsa-miR-29b-2-5p, hsa-miR-29b-3p, hsa-miR-29c-3p, hsa-miR-300, hsa-miR-301a-3p, hsa-miR-301b-3p, hsa-miR-302a-3p, hsa-miR-302a-5p, hsa-miR-302b-3p,
hsa-miR-302b-5p, hsa-miR-302c-3p, hsa-miR-302c-5p, hsa-miR-302d-3p, hsa-miR-302d-5p, hsa-miR-302f, hsa-miR-3064-3p, hsa-miR-3065-3p, hsa-miR-3065-5p, hsa-miR-3074-3p, hsa-miR-30a-3p, hsa-miR-30a-5p, hsa-miR-30b-3p, hsa-miR-30b-5p, hsa-miR-30c-1-3p, hsa-miR-30c-2-3p, hsa-miR-30c-5p, hsa-miR-30d-3p, hsa-miR-30d-5p, hsa-miR-30e-3p, hsa-miR-30e-5p, hsa-miR-31-3p, hsa-miR-31-5p, hsa-miR-3117-5p, hsa-miR-3120-5p,
hsa-miR-3121-3p, hsa-miR-3121-5p, hsa-miR-3122, hsa-miR-3123, hsa-miR-3124-3p, hsa-miR-3125, hsa-miR-3126-5p, hsa-miR-3127-3p, hsa-miR-3127-5p, hsa-miR-3130-5p, hsa-miR-3133, hsa-miR-3134, hsa-miR-3135a, hsa-miR-3135b, hsa-miR-3136-5p, hsa-miR-3137, hsa-miR-3138, hsa-miR-3140-3p, hsa-miR-3142, hsa-miR-3144-3p, hsa-miR-3144-5p, hsa-miR-3145-5p, hsa-miR-3148, hsa-miR-3149, hsa-miR-3150a-3p,
hsa-miR-3150b-3p, hsa-miR-3152-3p, hsa-miR-3152-5p, hsa-miR-3153, hsa-miR-3154, hsa-miR-3155a, hsa-miR-3155b, hsa-miR-3156-3p, hsa-miR-3158-5p, hsa-miR-3160-3p, hsa-miR-3161, hsa-miR-3162-3p, hsa-miR-3162-5p, hsa-miR-3163, hsa-miR-3164, hsa-miR-3165, hsa-miR-3166, hsa-miR-3167, hsa-miR-3170, hsa-miR-3173-5p, hsa-miR-3175, hsa-miR-3176, hsa-miR-3178, hsa-miR-3179, hsa-miR-3180-5p,
hsa-miR-3183, hsa-miR-3184-5p, hsa-miR-3185, hsa-miR-3186-3p, hsa-miR-3187-3p, hsa-miR-3187-5p, hsa-miR-3188, hsa-miR-3190-3p, hsa-miR-3190-5p, hsa-miR-3191-3p, hsa-miR-3191-5p, hsa-miR-3192-3p, hsa-miR-3194-5p, hsa-miR-3199, hsa-miR-32-3p, hsa-miR-32-5p, hsa-miR-3201, hsa-miR-3202, hsa-miR-320a-3p, hsa-miR-320c, hsa-miR-323b-3p, hsa-miR-324-3p, hsa-miR-324-5p, hsa-miR-326, hsa-miR-328-3p,
hsa-miR-329-3p, hsa-miR-329-5p, hsa-miR-330-3p, hsa-miR-330-5p, hsa-miR-331-3p, hsa-miR-331-5p, hsa-miR-335-3p, hsa-miR-335-5p, hsa-miR-338-3p, hsa-miR-338-5p, hsa-miR-339-3p, hsa-miR-33a-3p, hsa-miR-33a-5p, hsa-miR-33b-5p, hsa-miR-340-3p, hsa-miR-340-5p, hsa-miR-342-3p, hsa-miR-342-5p, hsa-miR-346, hsa-miR-34a-3p, hsa-miR-34a-5p, hsa-miR-34b-3p, hsa-miR-34b-5p, hsa-miR-34c-3p, hsa-miR-34c-5p,
hsa-miR-3529-3p, hsa-miR-3529-5p, hsa-miR-3606-3p, hsa-miR-3609, hsa-miR-361-3p, hsa-miR-361-5p, hsa-miR-3611, hsa-miR-3612, hsa-miR-3613-3p, hsa-miR-3613-5p, hsa-miR-3614-5p, hsa-miR-3615, hsa-miR-3616-3p, hsa-miR-3616-5p, hsa-miR-3617-5p, hsa-miR-3619-5p, hsa-miR-362-3p, hsa-miR-362-5p, hsa-miR-3620-3p, hsa-miR-3622a-3p, hsa-miR-3622b-3p, hsa-miR-3622b-5p, hsa-miR-363-3p, hsa-miR-363-5p, hsa-miR-3646,
hsa-miR-3650, hsa-miR-3652, hsa-miR-3658, hsa-miR-3659, hsa-miR-365a-3p, hsa-miR-365a-5p, hsa-miR-365b-3p, hsa-miR-365b-5p, hsa-miR-3661, hsa-miR-3662, hsa-miR-3664-3p, hsa-miR-3665, hsa-miR-3666, hsa-miR-3667-3p, hsa-miR-367-3p, hsa-miR-367-5p, hsa-miR-3671, hsa-miR-3672, hsa-miR-3674, hsa-miR-3675-5p, hsa-miR-3678-3p, hsa-miR-3678-5p, hsa-miR-3679-3p, hsa-miR-3680-3p, hsa-miR-3680-5p,
hsa-miR-3681-3p, hsa-miR-3685, hsa-miR-3686, hsa-miR-3688-3p, hsa-miR-3688-5p, hsa-miR-3689a-3p, hsa-miR-3689b-3p, hsa-miR-3689c, hsa-miR-3689d, hsa-miR-369-3p, hsa-miR-3690, hsa-miR-3691-3p, hsa-miR-3691-5p, hsa-miR-370-3p, hsa-miR-371a-5p, hsa-miR-371b-5p, hsa-miR-372-3p, hsa-miR-372-5p, hsa-miR-373-3p, hsa-miR-373-5p, hsa-miR-374a-3p, hsa-miR-374a-5p, hsa-miR-374b-3p, hsa-miR-374b-5p, hsa-miR-374c-5p,
hsa-miR-375-3p, hsa-miR-376a-3p, hsa-miR-376c-3p, hsa-miR-377-3p, hsa-miR-377-5p, hsa-miR-378a-3p, hsa-miR-378b, hsa-miR-378c, hsa-miR-378d, hsa-miR-378e, hsa-miR-378f, hsa-miR-378g, hsa-miR-378h, hsa-miR-378i, hsa-miR-379-5p, hsa-miR-380-3p, hsa-miR-381-3p, hsa-miR-382-3p, hsa-miR-382-5p, hsa-miR-383-3p, hsa-miR-383-5p, hsa-miR-384, hsa-miR-3912-3p, hsa-miR-3913-5p, hsa-miR-3914,
hsa-miR-3915, hsa-miR-3916, hsa-miR-3918, hsa-miR-3919, hsa-miR-3920, hsa-miR-3924, hsa-miR-3925-3p, hsa-miR-3925-5p, hsa-miR-3926, hsa-miR-3927-3p, hsa-miR-3928-3p, hsa-miR-3929, hsa-miR-3934-3p, hsa-miR-3934-5p, hsa-miR-3936, hsa-miR-3941, hsa-miR-3943, hsa-miR-3960, hsa-miR-3972, hsa-miR-3973, hsa-miR-3975, hsa-miR-3976, hsa-miR-3978, hsa-miR-409-3p, hsa-miR-410-3p,
hsa-miR-411-5p, hsa-miR-412-3p, hsa-miR-421, hsa-miR-422a, hsa-miR-423-3p, hsa-miR-423-5p, hsa-miR-424-5p, hsa-miR-425-3p, hsa-miR-425-5p, hsa-miR-4252, hsa-miR-4253, hsa-miR-4254, hsa-miR-4255, hsa-miR-4257, hsa-miR-4258, hsa-miR-4260, hsa-miR-4261, hsa-miR-4262, hsa-miR-4263, hsa-miR-4270, hsa-miR-4271, hsa-miR-4272, hsa-miR-4276, hsa-miR-4277, hsa-miR-4278,
hsa-miR-4279, hsa-miR-4280, hsa-miR-4282, hsa-miR-4283, hsa-miR-4284, hsa-miR-4286, hsa-miR-4287, hsa-miR-4289, hsa-miR-429, hsa-miR-4291, hsa-miR-4292, hsa-miR-4294, hsa-miR-4295, hsa-miR-4297, hsa-miR-4298, hsa-miR-4299, hsa-miR-4300, hsa-miR-4301, hsa-miR-4304, hsa-miR-4306, hsa-miR-431-3p, hsa-miR-431-5p, hsa-miR-4310, hsa-miR-4311, hsa-miR-4316,
hsa-miR-4317, hsa-miR-432-3p, hsa-miR-4320, hsa-miR-4324, hsa-miR-4325, hsa-miR-4326, hsa-miR-4328, hsa-miR-433-3p, hsa-miR-4423-5p, hsa-miR-4424, hsa-miR-4428, hsa-miR-4430, hsa-miR-4433a-3p, hsa-miR-4434, hsa-miR-4436a, hsa-miR-4436b-3p, hsa-miR-4437, hsa-miR-4438, hsa-miR-4439, hsa-miR-4441, hsa-miR-4443, hsa-miR-4446-3p, hsa-miR-4446-5p, hsa-miR-4447, hsa-miR-4448,
hsa-miR-4450, hsa-miR-4451, hsa-miR-4453, hsa-miR-4454, hsa-miR-4455, hsa-miR-4456, hsa-miR-4458, hsa-miR-4463, hsa-miR-4464, hsa-miR-4465, hsa-miR-4467, hsa-miR-4468, hsa-miR-4469, hsa-miR-4472, hsa-miR-4474-3p, hsa-miR-4474-5p, hsa-miR-4475, hsa-miR-4476, hsa-miR-4477a, hsa-miR-4478, hsa-miR-448, hsa-miR-4480, hsa-miR-4481, hsa-miR-4482-3p, hsa-miR-4482-5p,
hsa-miR-4483, hsa-miR-4485-5p, hsa-miR-4486, hsa-miR-4487, hsa-miR-4488, hsa-miR-4489, hsa-miR-4491, hsa-miR-4492, hsa-miR-4493, hsa-miR-4495, hsa-miR-4497, hsa-miR-4498, hsa-miR-449a, hsa-miR-449b-3p, hsa-miR-449b-5p, hsa-miR-449c-5p, hsa-miR-4500, hsa-miR-4505, hsa-miR-450a-1-3p, hsa-miR-450a-2-3p, hsa-miR-450b-3p, hsa-miR-450b-5p, hsa-miR-4510, hsa-miR-4512, hsa-miR-4514,
hsa-miR-4516, hsa-miR-4517, hsa-miR-4518, hsa-miR-4519, hsa-miR-451a, hsa-miR-451b, hsa-miR-452-5p, hsa-miR-4520-2-3p, hsa-miR-4520-3p, hsa-miR-4521, hsa-miR-4524a-3p, hsa-miR-4524a-5p, hsa-miR-4524b-3p, hsa-miR-4524b-5p, hsa-miR-4525, hsa-miR-4529-5p, hsa-miR-4530, hsa-miR-4531, hsa-miR-4533, hsa-miR-4534, hsa-miR-4538, hsa-miR-454-3p, hsa-miR-454-5p, hsa-miR-455-3p, hsa-miR-455-5p,
hsa-miR-4632-3p, hsa-miR-4632-5p, hsa-miR-4635, hsa-miR-4638-3p, hsa-miR-4638-5p, hsa-miR-4639-5p, hsa-miR-4640-5p, hsa-miR-4641, hsa-miR-4643, hsa-miR-4644, hsa-miR-4645-5p, hsa-miR-4648, hsa-miR-4649-3p, hsa-miR-4649-5p, hsa-miR-4650-5p, hsa-miR-4651, hsa-miR-4652-3p, hsa-miR-4652-5p, hsa-miR-4655-5p, hsa-miR-4657, hsa-miR-4659a-3p, hsa-miR-4659b-3p, hsa-miR-466, hsa-miR-4662a-3p, hsa-miR-4662a-5p,
hsa-miR-4664-3p, hsa-miR-4664-5p, hsa-miR-4665-5p, hsa-miR-4666a-3p, hsa-miR-4668-3p, hsa-miR-4668-5p, hsa-miR-4671-3p, hsa-miR-4673, hsa-miR-4674, hsa-miR-4675, hsa-miR-4676-3p, hsa-miR-4677-3p, hsa-miR-4677-5p, hsa-miR-4678, hsa-miR-4679, hsa-miR-4680-5p, hsa-miR-4682, hsa-miR-4683, hsa-miR-4685-3p, hsa-miR-4687-3p, hsa-miR-4687-5p, hsa-miR-4688, hsa-miR-4689, hsa-miR-4690-3p, hsa-miR-4691-3p,
hsa-miR-4691-5p, hsa-miR-4692, hsa-miR-4693-3p, hsa-miR-4693-5p, hsa-miR-4695-3p, hsa-miR-4695-5p, hsa-miR-4696, hsa-miR-4697-3p, hsa-miR-4697-5p, hsa-miR-4698, hsa-miR-4699-3p, hsa-miR-4699-5p, hsa-miR-4703-3p, hsa-miR-4705, hsa-miR-4707-3p, hsa-miR-4708-3p, hsa-miR-4709-3p, hsa-miR-4710, hsa-miR-4711-5p, hsa-miR-4712-3p, hsa-miR-4712-5p, hsa-miR-4713-3p, hsa-miR-4715-3p, hsa-miR-4716-3p, hsa-miR-4716-5p,
hsa-miR-4717-5p, hsa-miR-4719, hsa-miR-4720-3p, hsa-miR-4721, hsa-miR-4722-3p, hsa-miR-4722-5p, hsa-miR-4723-3p, hsa-miR-4723-5p, hsa-miR-4724-5p, hsa-miR-4725-3p, hsa-miR-4725-5p, hsa-miR-4726-3p, hsa-miR-4726-5p, hsa-miR-4727-5p, hsa-miR-4728-5p, hsa-miR-4729, hsa-miR-4731-3p, hsa-miR-4731-5p, hsa-miR-4732-5p, hsa-miR-4733-3p, hsa-miR-4735-3p, hsa-miR-4735-5p, hsa-miR-4736, hsa-miR-4739, hsa-miR-4741,
hsa-miR-4742-3p, hsa-miR-4743-3p, hsa-miR-4745-5p, hsa-miR-4747-5p, hsa-miR-4748, hsa-miR-4753-3p, hsa-miR-4753-5p, hsa-miR-4755-3p, hsa-miR-4755-5p, hsa-miR-4756-3p, hsa-miR-4756-5p, hsa-miR-4757-3p, hsa-miR-4758-3p, hsa-miR-4760-3p, hsa-miR-4761-5p, hsa-miR-4762-3p, hsa-miR-4762-5p, hsa-miR-4763-3p, hsa-miR-4764-5p, hsa-miR-4765, hsa-miR-4767, hsa-miR-4768-3p, hsa-miR-4768-5p, hsa-miR-4769-3p, hsa-miR-4770,
hsa-miR-4771, hsa-miR-4772-3p, hsa-miR-4773, hsa-miR-4774-3p, hsa-miR-4775, hsa-miR-4776-3p, hsa-miR-4777-3p, hsa-miR-4777-5p, hsa-miR-4778-3p, hsa-miR-4778-5p, hsa-miR-4779, hsa-miR-4781-3p, hsa-miR-4783-5p, hsa-miR-4784, hsa-miR-4786-5p, hsa-miR-4789-3p, hsa-miR-4789-5p, hsa-miR-4791, hsa-miR-4793-5p, hsa-miR-4795-3p, hsa-miR-4795-5p, hsa-miR-4796-3p, hsa-miR-4797-5p, hsa-miR-4799-5p, hsa-miR-4800-5p,
hsa-miR-4801, hsa-miR-4802-3p, hsa-miR-4803, hsa-miR-4804-3p, hsa-miR-483-3p, hsa-miR-483-5p, hsa-miR-484, hsa-miR-485-5p, hsa-miR-486-3p, hsa-miR-486-5p, hsa-miR-487a-3p, hsa-miR-488-3p, hsa-miR-488-5p, hsa-miR-490-3p, hsa-miR-490-5p, hsa-miR-491-5p, hsa-miR-493-3p, hsa-miR-493-5p, hsa-miR-494-3p, hsa-miR-495-3p, hsa-miR-495-5p, hsa-miR-496, hsa-miR-497-3p, hsa-miR-497-5p, hsa-miR-498-5p,
hsa-miR-4999-5p, hsa-miR-499a-3p, hsa-miR-499a-5p, hsa-miR-499b-3p, hsa-miR-499b-5p, hsa-miR-5000-3p, hsa-miR-5001-3p, hsa-miR-5001-5p, hsa-miR-5002-5p, hsa-miR-5003-5p, hsa-miR-5004-3p, hsa-miR-5006-3p, hsa-miR-5006-5p, hsa-miR-5007-5p, hsa-miR-5008-5p, hsa-miR-500a-3p, hsa-miR-500a-5p, hsa-miR-500b-3p, hsa-miR-500b-5p, hsa-miR-501-5p, hsa-miR-5010-3p, hsa-miR-5010-5p, hsa-miR-5011-5p, hsa-miR-502-5p, hsa-miR-503-5p,
hsa-miR-504-3p, hsa-miR-504-5p, hsa-miR-5047, hsa-miR-505-5p, hsa-miR-506-3p, hsa-miR-506-5p, hsa-miR-507, hsa-miR-508-3p, hsa-miR-5087, hsa-miR-5089-3p, hsa-miR-5090, hsa-miR-5092, hsa-miR-5093, hsa-miR-510-3p, hsa-miR-510-5p, hsa-miR-511-3p, hsa-miR-512-5p, hsa-miR-513a-3p, hsa-miR-513b-3p, hsa-miR-513b-5p, hsa-miR-513c-3p, hsa-miR-514a-3p, hsa-miR-514b-3p, hsa-miR-517-5p, hsa-miR-5186,
hsa-miR-5187-5p, hsa-miR-5189-5p, hsa-miR-518a-5p, hsa-miR-518c-3p, hsa-miR-518c-5p, hsa-miR-518d-5p, hsa-miR-518e-5p, hsa-miR-518f-5p, hsa-miR-5191, hsa-miR-5192, hsa-miR-5193, hsa-miR-5194, hsa-miR-5195-3p, hsa-miR-5196-3p, hsa-miR-5196-5p, hsa-miR-5197-3p, hsa-miR-5197-5p, hsa-miR-519a-3p, hsa-miR-519a-5p, hsa-miR-519b-3p, hsa-miR-519b-5p, hsa-miR-519c-3p, hsa-miR-519c-5p, hsa-miR-519d-3p, hsa-miR-519d-5p,
hsa-miR-520a-5p, hsa-miR-520c-5p, hsa-miR-520d-5p, hsa-miR-520g-3p, hsa-miR-520g-5p, hsa-miR-520h, hsa-miR-522-5p, hsa-miR-523-5p, hsa-miR-524-3p, hsa-miR-524-5p, hsa-miR-525-3p, hsa-miR-525-5p, hsa-miR-526a-5p, hsa-miR-526b-3p, hsa-miR-526b-5p, hsa-miR-527, hsa-miR-532-3p, hsa-miR-532-5p, hsa-miR-539-5p, hsa-miR-541-3p, hsa-miR-542-3p, hsa-miR-543, hsa-miR-544a, hsa-miR-544b, hsa-miR-545-3p,
hsa-miR-545-5p, hsa-miR-548a-3p, hsa-miR-548a-5p, hsa-miR-548aa, hsa-miR-548ab, hsa-miR-548ac, hsa-miR-548ad-5p, hsa-miR-548ae-3p, hsa-miR-548ae-5p, hsa-miR-548ag, hsa-miR-548ah-3p, hsa-miR-548ah-5p, hsa-miR-548ai, hsa-miR-548aj-3p, hsa-miR-548aj-5p, hsa-miR-548ak, hsa-miR-548am-3p, hsa-miR-548am-5p, hsa-miR-548an, hsa-miR-548ap-3p, hsa-miR-548ap-5p, hsa-miR-548aq-3p, hsa-miR-548aq-5p, hsa-miR-548ar-3p, hsa-miR-548ar-5p,
hsa-miR-548as-3p, hsa-miR-548as-5p, hsa-miR-548at-3p, hsa-miR-548au-3p, hsa-miR-548au-5p, hsa-miR-548av-5p, hsa-miR-548aw, hsa-miR-548ay-3p, hsa-miR-548ay-5p, hsa-miR-548az-3p, hsa-miR-548az-5p, hsa-miR-548b-5p, hsa-miR-548ba, hsa-miR-548bb-3p, hsa-miR-548bb-5p, hsa-miR-548c-3p, hsa-miR-548c-5p, hsa-miR-548d-3p, hsa-miR-548d-5p, hsa-miR-548e-3p, hsa-miR-548e-5p, hsa-miR-548f-3p, hsa-miR-548f-5p, hsa-miR-548g-5p, hsa-miR-548h-3p,
hsa-miR-548h-5p, hsa-miR-548i, hsa-miR-548j-3p, hsa-miR-548j-5p, hsa-miR-548k, hsa-miR-548l, hsa-miR-548n, hsa-miR-548o-5p, hsa-miR-548s, hsa-miR-548t-3p, hsa-miR-548t-5p, hsa-miR-548v, hsa-miR-548w, hsa-miR-548x-3p, hsa-miR-548x-5p, hsa-miR-548y, hsa-miR-548z, hsa-miR-550a-3p, hsa-miR-550b-2-5p, hsa-miR-550b-3p, hsa-miR-552-3p, hsa-miR-552-5p, hsa-miR-556-5p, hsa-miR-557, hsa-miR-5571-3p,
hsa-miR-5571-5p, hsa-miR-5572, hsa-miR-558, hsa-miR-5580-3p, hsa-miR-5581-3p, hsa-miR-5581-5p, hsa-miR-5582-3p, hsa-miR-5582-5p, hsa-miR-5583-3p, hsa-miR-5584-5p, hsa-miR-5585-3p, hsa-miR-5586-3p, hsa-miR-5586-5p, hsa-miR-5587-3p, hsa-miR-5587-5p, hsa-miR-5589-3p, hsa-miR-5589-5p, hsa-miR-559, hsa-miR-5590-3p, hsa-miR-5590-5p, hsa-miR-5591-3p, hsa-miR-5591-5p, hsa-miR-561-3p, hsa-miR-564, hsa-miR-567,
hsa-miR-568, hsa-miR-5680, hsa-miR-5681a, hsa-miR-5682, hsa-miR-5685, hsa-miR-5688, hsa-miR-569, hsa-miR-5692a, hsa-miR-5692b, hsa-miR-5692c, hsa-miR-5693, hsa-miR-5694, hsa-miR-5696, hsa-miR-5698, hsa-miR-5699-5p, hsa-miR-570-3p, hsa-miR-570-5p, hsa-miR-5700, hsa-miR-5701, hsa-miR-5702, hsa-miR-5703, hsa-miR-573, hsa-miR-574-3p, hsa-miR-574-5p, hsa-miR-576-5p,
hsa-miR-577, hsa-miR-578, hsa-miR-5787, hsa-miR-579-3p, hsa-miR-580-3p, hsa-miR-582-5p, hsa-miR-583, hsa-miR-584-3p, hsa-miR-585-5p, hsa-miR-586, hsa-miR-589-3p, hsa-miR-590-3p, hsa-miR-591, hsa-miR-592, hsa-miR-593-3p, hsa-miR-595, hsa-miR-597-3p, hsa-miR-597-5p, hsa-miR-598-3p, hsa-miR-598-5p, hsa-miR-599, hsa-miR-600, hsa-miR-603, hsa-miR-604, hsa-miR-605-5p,
hsa-miR-606, hsa-miR-607, hsa-miR-6072, hsa-miR-6074, hsa-miR-6076, hsa-miR-6077, hsa-miR-6079, hsa-miR-608, hsa-miR-6080, hsa-miR-6086, hsa-miR-6088, hsa-miR-6089, hsa-miR-6090, hsa-miR-612, hsa-miR-6124, hsa-miR-6125, hsa-miR-6127, hsa-miR-6129, hsa-miR-613, hsa-miR-6130, hsa-miR-6132, hsa-miR-6133, hsa-miR-6134, hsa-miR-615-3p, hsa-miR-616-5p,
hsa-miR-6165, hsa-miR-619-3p, hsa-miR-619-5p, hsa-miR-621, hsa-miR-622, hsa-miR-623, hsa-miR-624-3p, hsa-miR-624-5p, hsa-miR-625-3p, hsa-miR-625-5p, hsa-miR-626, hsa-miR-627-3p, hsa-miR-627-5p, hsa-miR-629-3p, hsa-miR-630, hsa-miR-631, hsa-miR-633, hsa-miR-634, hsa-miR-635, hsa-miR-637, hsa-miR-638, hsa-miR-641, hsa-miR-642a-3p, hsa-miR-642a-5p, hsa-miR-642b-3p,
hsa-miR-642b-5p, hsa-miR-643, hsa-miR-644a, hsa-miR-646, hsa-miR-648, hsa-miR-6499-3p, hsa-miR-6499-5p, hsa-miR-650, hsa-miR-6500-3p, hsa-miR-6501-5p, hsa-miR-6503-3p, hsa-miR-6504-3p, hsa-miR-6505-5p, hsa-miR-6506-5p, hsa-miR-6507-3p, hsa-miR-6507-5p, hsa-miR-6508-3p, hsa-miR-6508-5p, hsa-miR-6509-5p, hsa-miR-651-3p, hsa-miR-6510-3p, hsa-miR-6510-5p, hsa-miR-6511a-5p, hsa-miR-6511b-5p, hsa-miR-6512-3p,
hsa-miR-6513-3p, hsa-miR-6513-5p, hsa-miR-6514-5p, hsa-miR-6515-3p, hsa-miR-6516-5p, hsa-miR-652-3p, hsa-miR-652-5p, hsa-miR-653-5p, hsa-miR-654-3p, hsa-miR-654-5p, hsa-miR-655-3p, hsa-miR-655-5p, hsa-miR-656-3p, hsa-miR-658, hsa-miR-659-3p, hsa-miR-660-3p, hsa-miR-663a, hsa-miR-664a-3p, hsa-miR-664b-3p, hsa-miR-665, hsa-miR-668-3p, hsa-miR-670-3p, hsa-miR-670-5p, hsa-miR-6715a-3p, hsa-miR-6715b-3p,
hsa-miR-6716-5p, hsa-miR-6720-5p, hsa-miR-6721-5p, hsa-miR-6722-3p, hsa-miR-6726-5p, hsa-miR-6727-3p, hsa-miR-6728-3p, hsa-miR-6728-5p, hsa-miR-6729-5p, hsa-miR-6730-5p, hsa-miR-6731-5p, hsa-miR-6732-3p, hsa-miR-6732-5p, hsa-miR-6733-3p, hsa-miR-6733-5p, hsa-miR-6734-3p, hsa-miR-6734-5p, hsa-miR-6735-5p, hsa-miR-6736-3p, hsa-miR-6737-5p, hsa-miR-6738-3p, hsa-miR-6738-5p, hsa-miR-6739-5p, hsa-miR-6740-3p, hsa-miR-6741-3p,
hsa-miR-6742-3p, hsa-miR-6743-5p, hsa-miR-6745, hsa-miR-6746-5p, hsa-miR-6747-3p, hsa-miR-6747-5p, hsa-miR-6748-5p, hsa-miR-6749-3p, hsa-miR-675-3p, hsa-miR-6750-5p, hsa-miR-6751-5p, hsa-miR-6752-5p, hsa-miR-6753-5p, hsa-miR-6754-3p, hsa-miR-6754-5p, hsa-miR-6755-3p, hsa-miR-6756-3p, hsa-miR-6756-5p, hsa-miR-6757-3p, hsa-miR-6757-5p, hsa-miR-6758-5p, hsa-miR-6759-3p, hsa-miR-6759-5p, hsa-miR-6760-3p, hsa-miR-6760-5p,
hsa-miR-6762-3p, hsa-miR-6762-5p, hsa-miR-6763-5p, hsa-miR-6764-3p, hsa-miR-6764-5p, hsa-miR-6765-3p, hsa-miR-6765-5p, hsa-miR-6766-5p, hsa-miR-6768-3p, hsa-miR-6769a-3p, hsa-miR-6769a-5p, hsa-miR-6769b-3p, hsa-miR-6769b-5p, hsa-miR-6770-3p, hsa-miR-6770-5p, hsa-miR-6771-3p, hsa-miR-6771-5p, hsa-miR-6772-5p, hsa-miR-6773-3p, hsa-miR-6774-5p, hsa-miR-6775-3p, hsa-miR-6775-5p, hsa-miR-6778-3p, hsa-miR-6778-5p, hsa-miR-6779-5p,
hsa-miR-6780a-3p, hsa-miR-6780a-5p, hsa-miR-6780b-5p, hsa-miR-6781-3p, hsa-miR-6782-5p, hsa-miR-6783-3p, hsa-miR-6785-5p, hsa-miR-6787-3p, hsa-miR-6787-5p, hsa-miR-6788-5p, hsa-miR-6789-5p, hsa-miR-6791-3p, hsa-miR-6791-5p, hsa-miR-6792-3p, hsa-miR-6792-5p, hsa-miR-6793-3p, hsa-miR-6793-5p, hsa-miR-6794-5p, hsa-miR-6795-5p, hsa-miR-6796-3p, hsa-miR-6797-3p, hsa-miR-6797-5p, hsa-miR-6798-3p, hsa-miR-6798-5p, hsa-miR-6799-3p,
hsa-miR-6799-5p, hsa-miR-6800-3p, hsa-miR-6800-5p, hsa-miR-6802-3p, hsa-miR-6802-5p, hsa-miR-6803-5p, hsa-miR-6804-5p, hsa-miR-6805-5p, hsa-miR-6807-5p, hsa-miR-6808-5p, hsa-miR-6809-3p, hsa-miR-6809-5p, hsa-miR-6810-5p, hsa-miR-6811-5p, hsa-miR-6812-3p, hsa-miR-6812-5p, hsa-miR-6814-5p, hsa-miR-6815-3p, hsa-miR-6815-5p, hsa-miR-6816-3p, hsa-miR-6817-3p, hsa-miR-6817-5p, hsa-miR-6818-3p, hsa-miR-6819-3p, hsa-miR-6819-5p,
hsa-miR-6820-3p, hsa-miR-6820-5p, hsa-miR-6822-5p, hsa-miR-6824-3p, hsa-miR-6824-5p, hsa-miR-6825-5p, hsa-miR-6826-3p, hsa-miR-6827-5p, hsa-miR-6829-3p, hsa-miR-6829-5p, hsa-miR-6830-5p, hsa-miR-6831-3p, hsa-miR-6831-5p, hsa-miR-6832-3p, hsa-miR-6832-5p, hsa-miR-6833-3p, hsa-miR-6833-5p, hsa-miR-6834-5p, hsa-miR-6835-5p, hsa-miR-6836-3p, hsa-miR-6836-5p, hsa-miR-6838-5p, hsa-miR-6840-3p, hsa-miR-6840-5p, hsa-miR-6841-3p,
hsa-miR-6842-3p, hsa-miR-6842-5p, hsa-miR-6843-3p, hsa-miR-6844, hsa-miR-6845-3p, hsa-miR-6845-5p, hsa-miR-6846-5p, hsa-miR-6847-3p, hsa-miR-6847-5p, hsa-miR-6848-3p, hsa-miR-6848-5p, hsa-miR-6849-3p, hsa-miR-6851-3p, hsa-miR-6851-5p, hsa-miR-6852-5p, hsa-miR-6853-3p, hsa-miR-6853-5p, hsa-miR-6854-3p, hsa-miR-6855-5p, hsa-miR-6856-3p, hsa-miR-6856-5p, hsa-miR-6857-5p, hsa-miR-6859-5p, hsa-miR-6860, hsa-miR-6862-5p,
hsa-miR-6864-3p, hsa-miR-6865-3p, hsa-miR-6865-5p, hsa-miR-6866-3p, hsa-miR-6866-5p, hsa-miR-6867-3p, hsa-miR-6867-5p, hsa-miR-6868-5p, hsa-miR-6869-3p, hsa-miR-6870-3p, hsa-miR-6870-5p, hsa-miR-6871-3p, hsa-miR-6872-3p, hsa-miR-6873-3p, hsa-miR-6873-5p, hsa-miR-6875-3p, hsa-miR-6875-5p, hsa-miR-6876-3p, hsa-miR-6876-5p, hsa-miR-6877-3p, hsa-miR-6877-5p, hsa-miR-6878-5p, hsa-miR-6879-5p, hsa-miR-6880-5p, hsa-miR-6881-3p,
hsa-miR-6881-5p, hsa-miR-6882-5p, hsa-miR-6883-3p, hsa-miR-6883-5p, hsa-miR-6884-5p, hsa-miR-6885-3p, hsa-miR-6887-5p, hsa-miR-6888-3p, hsa-miR-6888-5p, hsa-miR-6890-3p, hsa-miR-6891-3p, hsa-miR-6892-3p, hsa-miR-6893-3p, hsa-miR-6893-5p, hsa-miR-6894-5p, hsa-miR-6895-3p, hsa-miR-6895-5p, hsa-miR-7-1-3p, hsa-miR-7-2-3p, hsa-miR-7-5p, hsa-miR-708-3p, hsa-miR-708-5p, hsa-miR-7106-3p, hsa-miR-7106-5p, hsa-miR-7107-5p,
hsa-miR-7108-3p, hsa-miR-7108-5p, hsa-miR-7109-5p, hsa-miR-7110-3p, hsa-miR-7110-5p, hsa-miR-7111-5p, hsa-miR-7112-3p, hsa-miR-7113-3p, hsa-miR-7114-5p, hsa-miR-7150, hsa-miR-7151-3p, hsa-miR-7152-3p, hsa-miR-7153-5p, hsa-miR-7154-5p, hsa-miR-7156-3p, hsa-miR-7157-5p, hsa-miR-7159-3p, hsa-miR-7160-5p, hsa-miR-7161-3p, hsa-miR-7162-3p, hsa-miR-718, hsa-miR-744-3p, hsa-miR-744-5p, hsa-miR-7515, hsa-miR-759,
hsa-miR-760, hsa-miR-761, hsa-miR-762, hsa-miR-764, hsa-miR-765, hsa-miR-766-3p, hsa-miR-766-5p, hsa-miR-767-5p, hsa-miR-769-3p, hsa-miR-769-5p, hsa-miR-770-5p, hsa-miR-7703, hsa-miR-7843-5p, hsa-miR-7844-5p, hsa-miR-7845-5p, hsa-miR-7847-3p, hsa-miR-7849-3p, hsa-miR-7851-3p, hsa-miR-7854-3p, hsa-miR-7855-5p, hsa-miR-7856-5p, hsa-miR-7974, hsa-miR-7975, hsa-miR-7976, hsa-miR-7977,
hsa-miR-8052, hsa-miR-8054, hsa-miR-8055, hsa-miR-8056, hsa-miR-8057, hsa-miR-8060, hsa-miR-8062, hsa-miR-8063, hsa-miR-8064, hsa-miR-8067, hsa-miR-8068, hsa-miR-8069, hsa-miR-8071, hsa-miR-8072, hsa-miR-8073, hsa-miR-8075, hsa-miR-8076, hsa-miR-8077, hsa-miR-8079, hsa-miR-8080, hsa-miR-8081, hsa-miR-8082, hsa-miR-8083, hsa-miR-8084, hsa-miR-8085,
hsa-miR-8485, hsa-miR-873-5p, hsa-miR-875-5p, hsa-miR-876-5p, hsa-miR-877-3p, hsa-miR-877-5p, hsa-miR-885-3p, hsa-miR-885-5p, hsa-miR-887-3p, hsa-miR-887-5p, hsa-miR-888-5p, hsa-miR-889-3p, hsa-miR-889-5p, hsa-miR-890, hsa-miR-891a-3p, hsa-miR-891b, hsa-miR-892b, hsa-miR-892c-3p, hsa-miR-9-3p, hsa-miR-9-5p, hsa-miR-920, hsa-miR-922, hsa-miR-924, hsa-miR-92a-1-5p, hsa-miR-92a-2-5p,
hsa-miR-92a-3p, hsa-miR-92b-3p, hsa-miR-92b-5p, hsa-miR-93-3p, hsa-miR-93-5p, hsa-miR-935, hsa-miR-937-5p, hsa-miR-939-3p, hsa-miR-939-5p, hsa-miR-940, hsa-miR-942-3p, hsa-miR-942-5p, hsa-miR-943, hsa-miR-944, hsa-miR-95-5p, hsa-miR-9500, hsa-miR-96-3p, hsa-miR-96-5p, hsa-miR-98-3p, hsa-miR-98-5p, hsa-miR-99a-3p, hsa-miR-99a-5p, hsa-miR-99b-3p, hsa-miR-99b-5p
